Relations of Homo sapiens SCGB3A2 in curated interaction databases, through Pathway Commons

SCGB3A2 interacts with MARCO (BioGRID/HPRD) [PMID 12847263].